# intermediate filament organization

Organism: Homo sapiens
Source: Gene Ontology annotations
Aspect: biological process
Evidence codes: IBA biological aspect of ancestor; IDA direct assay; IEA electronic annotation; IMP mutant phenotype; ISS sequence or structural similarity

Control of the spatial distribution of intermediate filaments; includes organizing filaments into meshworks, bundles, or other structures, as by cross-linking.

Genes annotated directly (18):
- GFAP (glial fibrillary acidic protein): involved in, IDA PMID:15732097; IBA
- EPPK1 (epiplakin 1): involved in, IMP PMID:15671067; IDA PMID:23398049; ISS; IEA
- KRT71 (keratin 71): involved in, IMP PMID:22592156; IBA
- BFSP1 (beaded filament structural protein 1): involved in, ISS; IEA
- NEFL (neurofilament light chain): involved in, IMP PMID:12432080; IMP PMID:17052987
- DSP (desmoplakin): involved in, IEA; ISS PMID:16917092
- KRT9 (keratin 9): involved in, IMP PMID:10218578; IBA
- DNAJB6 (DnaJ heat shock protein family (Hsp40) member B6): involved in, IDA PMID:10954706
- PLEC (plectin): involved in, IEA
- KLHL24 (kelch like family member 24): involved in, IMP PMID:27889062
- KRT8 (keratin 8): involved in, ISS
- KRT20 (keratin 20): involved in, IMP PMID:12857878; IBA; IEA
- VIM (vimentin): involved in, ISS; IBA; IEA
- MTM1 (myotubularin 1): involved in, IMP PMID:21135508
- KRT18 (keratin 18): involved in, ISS; IEA
- DES (desmin): involved in, IMP PMID:24200904; IMP PMID:26724190; IBA
- TCHH (trichohyalin): involved in, IEA; IBA
- BFSP2 (beaded filament structural protein 2): involved in, ISS; IBA; IEA

Genes annotated directly: involved in, IBA (54):
KRT83, KRT77, KRT23, KRT32, KRT26, KRT4, KRT19, KRT3, KRT6B, KRT37, KRT7, KRT6A, KRT35, KRT12, KRT33B, KRT36, KRT79, KRT38, KRT82, KRT86, KRT31, KRT10, KRT76, PRPH, KRT85,
KRT81, KRT84, KRT24, AGFG1, KRT75, KRT6C, KRT39, KRT72, INA, KRT28, KRT13, KRT80, KRT2, KRT34, KRT40, KRT27, KRT25, KRT1, KRT16, KRT17, KRT5, KRT74, KRT15, KRT73, KRT33A,
KRT14, LOC100653049, AGFG2, KRT78

Further genes annotated to more specific terms (5):
- PKP2 (plakophilin 2)
- NEFH (neurofilament heavy chain)
- NEFM (neurofilament medium chain)
- PKP1 (plakophilin 1)
- BBLN (bublin coiled coil protein)

Identifier: GO:0045109
Synonyms: intermediate filament organisation
Parent terms: is a intermediate filament cytoskeleton organization; is a supramolecular fiber organization
Child terms with annotated genes: intermediate filament bundle assembly (9)
